Set: HP_UNUSUAL_EBV_INFECTION
Species: Homo sapiens
Database: MSigDB 2026.2.Hs, Human Phenotype Ontology
Description: Unusual EBV infection. Increased susceptibility to Epstein-Barr virus (EBV) infections as manifested by severe or disseminated disease or impaired control of EBV infection. []
Exact source: HP:5210286

Members (25):
- TRAC (T cell receptor alpha constant)
- PRKCD (protein kinase C delta)
- XIAP (X-linked inhibitor of apoptosis)
- DEF6 (DEF6 guanine nucleotide exchange factor)
- PIK3CD (phosphatidylinositol-4,5-bisphosphate 3-kinase catalytic subunit delta)
- IKZF2 (IKAROS family zinc finger 2)
- ITPR3 (inositol 1,4,5-trisphosphate receptor type 3)
- DNASE2 (deoxyribonuclease 2, lysosomal)
- IKZF3 (IKAROS family zinc finger 3)
- IL27RA (interleukin 27 receptor subunit alpha)
- SH2D1A (SH2 domain containing 1A)
- FLT3LG (fms related receptor tyrosine kinase 3 ligand)
- TET2 (tet methylcytosine dioxygenase 2)
- IRF8 (interferon regulatory factor 8)
- ITK (IL2 inducible T cell kinase)
- IRF4 (interferon regulatory factor 4)
- TOM1 (target of myb1 membrane trafficking protein)
- CD27 (CD27 molecule)
- PIK3R1 (phosphoinositide-3-kinase regulatory subunit 1)
- PGM3 (phosphoglucomutase 3)
- TNFRSF9 (TNF receptor superfamily member 9)
- MAGT1 (magnesium transporter 1)
- CD28 (CD28 molecule)
- LAT (linker for activation of T cells)
- STK4 (serine/threonine kinase 4)
